Gene set: GOBP_GLIAL_CELL_DEVELOPMENT
Species: Mus musculus
Database: MSigDB 2026.2.Mm, GO biological process
Description: glial cell development
Exact source: GO:0021782

Members (149):
9630013A20Rik Abca2 Adam22 Adgrg6 Adora2a Ager Agt Akt1 Akt2 Ano1 App Arhgef10 Ascl1 B4galt5 B4galt6 C1qa C5ar1 Cadm4 Ccdc39 Cd9 Cdk5 Ckap5 Clec16a Clu Cntf
Cntn1 Cntn2 Cntnap1 Cntnap2 Col6a1 Csf1r Cspg5 Dag1 Dicer1 Dll1 Dmd Drd1 Egfr Eif2b1 Eif2b2 Eif2b3 Eif2b4 Eif2b5 Enpp1 Erbb2 Erbb3 Ercc2 Fa2h Fgfr3 Fpr2
Fpr3 Gfap Gm5849 Gpm6b Grb2 Grn Gstp1 Hdac11 Hes5 Hras Id2 Id4 Ifng Ifngr1 Il1b Ilk Itgam Itgb4 Kcnj10 Kras Lamb2 Lamc3 Ldlr Lgi4 Lpar1
Lrp1 Mag Map2k1 Map2k2 Mapk1 Mapk3 Mdk Med12 Mios Mxra8 Myoc Myrf Naglu Ncmap Ncstn Ndrg1 Nf1 Nfix Nkx2-2 Nkx6-2 Nr1d1 Nrg1 Nrros Nsun5 Ntrk2
Ntrk3 Olig1 Pals1 Pard3 Pdgfb Phgdh Pi4ka Pick1 Plec Plp1 Pmp22 Pou3f1 Pou3f2 Ppp3r1 Prx Psen1 Pten Raf1 Ror1 Ror2 S100a8 S100a9 Sh3tc2 Shh Sirt2
Ski Slc25a46 Smarca4 Smo Sod1 Sos1 Sox10 Sox11 Sox4 Tcf7l2 Tenm4 Tgfb1 Tlr2 Tlr4 Tnfrsf1a Tppp Trem2 Tspan2 Ttbk1 Ulk4 Vim Wasf3 Zeb2 Zfp488
